Organism: Homo sapiens
Source: ChEA3 tissue library, upper GI
Content: genes co-expressed with the factor in samples of this tissue

Co-expressed genes (300):
GART, KIF4A, RP11-685B14.3, BUB1B, AL590762.7, RPL5P2, DPPA3, ASTE1, MTCO2P20, RP11-524C21.1, RP11-263K19.8, AC015922.5, RP3-419C19.2, EIF3KP2, RRM1, CDCA5, PSPH, ABC13-48559800H2.1, NUCLEOLIN, PA2G4P2, NSUN2, ANLN, NOLC1, FEN1, HSPD1,
YBX1, WNT7B, OLA1, CARD9, DIP2B, RP11-170N16.2, CCT5, CTC-559E9.13, NDC1, EIF3FP3, RAVER1, PKN3, LMNB2, LRRTM3, CDR2, MCM7, CCT6A, AL021546.6, VAX2, GORASP2, NHLRC1, C1GALT1C1L, HOXD13, GJA3, CCL8,
PLK1, RFWD3, SSU72L2, FOXM1, POTEF, PWP2, RP11-244F12.1, CSE1L, XRCC6P2, IQCJ-SCHIP1, HMX1, PFN1, BZW1P2, MKI67, HOXD11, YWHAG, ULBP3, HNRNPA3P12, SLC9A3P2, FAM133CP, EEF1A1P16, CCT3, RP11-989E6.13, TLX1, XRCC6,
STIL, SSU72L5, CDC20, YBX1P10, NEK2P4, RP11-262H14.5, CCT5P2, ALYREF, AJUBA, KLK14, PRSS35, RPN2, PKM, ACTBP1, VOPP1, FIBCD1, NRG1, AC021016.7, LMNB1, RP11-61N20.3, MYO1B, YBX1P2, CPNE1, KRT8P14, SSTR5,
HMGA1P1, TPX2, SNRPFP1, MYBL2, POP1, EIF5A, ANXA2P1, ADORA3, FSCN1, FAM53A, ACTBP2, TEX19, NECAB2, TRIP13, KRT9, HNRNPL, ACTL8, EIF4A1P10, PDIA3, GPC1, HSPD1P5, TSSK6, RAD21, LHX3, SPHK1,
XRCC6P5, KRT8P18, GAPDHP69, COL17A1, KCNJ5-AS1, PSPHP1, HSP90AB1, SLC52A2, RP11-603B24.2, PCK2, NOP2, UBQLN4P1, VAV2, SLC3A2, DDX31, RP1-34B20.4, CDH3, UCN2, SCD, KIF22, CDC25B, EIF3B, SAPCD2, MELK, YWHAZP2,
RPL7AP58, SET, KRT8P13, MYOF, RP11-8L18.2, PSME2P2, SRP9P1, TIGD3, TSSK5P, GAPDHP38, SLC7A5, RP11-500M8.7, ALX4, ZNF572, YWHAZP4, RP11-447H19.1, RP11-540B6.2, CYP24A1, PPT1, SH2D2A, RP11-630I5.1, NONO, RP11-69L16.5, KPNA2, RP11-146E13.5,
ACTG1P15, PPIAP9, ADCK2, HMMR, CHCHD2P8, EEF1A1P26, CAV1, GAPDHP65, EIF4A1P7, MID1, HNRNPA1P14, FAM81A, MSN, RP11-815J4.7, HNRNPA2B1, PSAT1, SLC25A5P5, CYB5B, ESPNL, TOR4A, PAX7, SCDP1, SPIN4, ANXA2P3, GAPDHP58,
ABHD17AP4, EGFR, SLC9A9, FSCN1P1, RPL4P1, MSX2, WNT3A, PRPS1P2, DUSP5P1, SLC25A5, TPI1P2, HOXC13, GEMIN8P4, HNRNPA1P8, HSPE1P3, PHGDH, SPANXC, HOXC10, RANP6, CHCHD2P2, KIF23, DLD, C1QL4, PKMP5, AC097711.1,
SNX5P1, LAPTM4B, CPSF2, PSMD3, RP5-961K14.1, AMIGO2, SUPT16H, NUP160, KRT8P48, SENP3-EIF4A1, PRNP, KNSTRN, SUMF2, ORC1, KRT8P7, RANGAP1, RPS2P5, EIF4H, NCAPD2, CRYBB2, FAM201B, TFDP1, RP4-641G12.4, HTR6, EEF1A1P2,
HNRNPA3P10, MTSS2, NUP210, TIMCCP1, ACTG1P19, GAPDHP21, TUBB2BP1, POTEKP, CTD-2033A16.2, HOXD12, SETSIP, FPGS, ICMT, AC005336.4, INHA, CEP55, PADI3, ALG1L6P, ARTN, KRT8P8, CRCP, RPL8, RP11-571M6.15, SETP14, SNRPB,
KLK6, RPL39P18, IRAK1, CYP26C1, GLUD1, OXCT2, TPM3P4, COQ2, DNAJA1P3, AC073900.4, ACTG1P11, ACTG1P2, PTBP1, HOXC9, VSTM5, ACTB, KRT74, CGB5, MTX1LP, RANP1, GINS1, KLK9, GNRHR2P1, FERMT1, RP11-69M1.3

Transcription factor: REXO4 (RNA exonuclease 4)
